# CYFIP1

Organism: Homo sapiens
Source: Harmonizome dataset Pathway Commons Protein-Protein Interactions
Set type: interacting protein
Association: protein-protein associations from low-throughput or high-throughput protein-protein interaction data
Measurement: association by data aggregation

cytoplasmic FMR1 interacting protein 1.  (NCBI Entrez Gene Database, 23191)

Genes (868):
AARS1, ABCD1, ABCE1, ABI1, ABI2, ACACA, ACADVL, ACBD5, ACLY, ACOT8, ACP1, ACSL3, ACSL4, ACSL5, ACSS2, ACTA1, ACTA2, ACTB, ACTG1, ACTG2, ACTN1, ACTN2, ACTN3, ACTN4, ACTR1B,
ADAP1, ADD1, ADD3, ADK, AFG3L2, AGPAT5, AGPS, AGR2, AHCY, AHNAK, AIFM1, AIMP1, AIP, AKT1, ALAD, ALDH18A1, ALDH1B1, ALDH1L2, ALDH2, ALDH8A1, ALYREF, ANP32B, ANPEP, ANXA11, ANXA2,
ANXA7, AP1B1, AP1G2, AP2B1, AP2M1, AP3B1, AP3D1, AP3S1, APBB1, APEH, APEX1, ARCN1, ARF1, ARF3, ARF4, ARF5, ARF6, ARFGEF2, ARHGAP1, ARHGAP4, ARHGAP8, ARHGDIB, ARHGEF1, ARHGEF2, ARHGEF7,
ARL1, ARL2, ARRB1, ASAH1, ATAD1, ATAD3A, ATAD3C, ATG7, ATL3, ATP1A1, ATP1A2, ATP1A3, ATP1A4, ATP2A1, ATP2A2, ATP2A3, ATP2B1, ATP2B2, ATP2B3, ATP2B4, ATP4A, ATP5F1A, ATP5F1B, ATP5PO, ATP6V1A,
ATP6V1B2, ATP6V1C1, ATP6V1E1, ATP6V1H, ATXN10, AXIN1, B3GAT3, BABAM2, BAG6, BPNT1, BRK1, BUB3, BZW1, BZW2, C11ORF48, C11orf58, CACNA1D, CALML5, CAMK2D, CAMK2G, CAND1, CANX, CAP1, CAPG, CAPN2,
CAPZA1, CAPZA2, CAPZB, CARD9, CARS1, CASP10, CASP3, CAT, CBS, CCDC22, CCDC88A, CCT2, CCT3, CCT5, CCT6A, CCT7, CCT8, CD46, CD9, CDC37, CDC42, CDH1, CDK1, CDK2, CES2,
CFL1, CHI3L1, CHMP2A, CHMP4B, CKAP4, CKAP5, CLGN, CLIC1, CLTA, CLTC, CLTCL1, CLUH, CNN2, CNOT10, CNOT11, CNOT3, CNOT9, CNP, COASY, COG1, COG4, COG6, COLGALT1, COMMD5, COPA,
COPB1, COPB2, COPE, COPG1, COPG2, COPS2, COPS3, COPS4, COPS5, COPS6, COPS7A, COPS7B, COPS8, COPZ1, COQ8A, CORO7, COX6C, CPSF6, CPT1A, CSDE1, CSE1L, CSK, CSTF3, CTNNB1, CTNND1,
CTPS1, CTPS2, CUL2, CUL3, CUL4A, CUL4B, CYFIP2, CYRIA, CYRIB, CYTH1, CYTH2, CYTH3, DARS1, DCAF7, DCTN2, DDB1, DDOST, DDX3X, DDX5, DHCR24, DHCR7, DHX15, DHX16, DHX9, DIAPH1,
DIS3, DLST, DNAAF5, DNAJA1, DNAJA2, DNAJC9, DNM1, DNM1L, DNM2, DNM3, DOCK7, DOCK8, DPM3, DPYSL2, DRG1, DSTN, DTYMK, DUSP23, DYNC1H1, DYNC1I2, DYNC1LI2, ECPAS, EEF1D, EEF1G, EEF2,
EFHC2, EFHD2, EFTUD2, EHD1, EHD4, EIF3B, EIF3D, EIF3F, EIF3H, EIF3L, EIF4A1, EIF4A2, EIF4E, EIF4G1, EIF4G3, ELMO1, ELMO2, ENO1, EPB41L2, EPCAM, ERAP1, ERGIC3, ERLIN1, ERLIN2, ESYT1,
ESYT2, ETHE1, EXOC4, EXOC5, EZR, FAF2, FANCD2, FANCI, FAR1, FAR2, FARSA, FASN, FCSK, FDFT1, FIG4, FKBP8, FKBPL, FLNA, FLNB, FLNC, FMR1, FNTA, FNTB, FUBP1, FXR1,
FXR2, G3BP1, G6PD, GALK1, GAPDH, GARS1, GART, GAS7, GCN1, GDI1, GFPT1, GFPT2, GLMN, GMPS, GNA12, GNA13, GNAI2, GNAI3, GNAL, GNAO1, GNAS, GNAT3, GNB1, GNE, GNPAT,
GPA33, GPN1, GRK2, GRK3, GSK3B, GTF2I, H2AC19, H2BC3, HACD3, HADHA, HADHB, HARS1, HAT1, HEATR3, HECW2, HELLS, HK1, HLA-A, HLA-B, HLA-H, HMGB1, HNRNPD, HNRNPH1, HNRNPH3, HNRNPM,
HNRNPR, HSD17B4, HSDL2, HSP90AA1, HSP90AA2P, HSP90AA4P, HSP90AB1, HSP90AB2P, HSP90AB4P, HSP90B1, HSPA8, HSPA9, HSPB1, HSPD1, HUWE1, IARS1, IDH1, IDH2, IFRD1, IGHA1, IGKC, IKBIP, IKBKB, IKBKG, ILF3,
ILKAP, IMMT, IMPDH2, IPO4, IPO5, IPO7, IPO8, IPO9, IQGAP1, IQGAP2, IQGAP3, ITGA6, ITGB1, ITGB2, ITGB4, KARS1, KCTD12, KCTD20, KHDRBS1, KHSRP, KIF23, KIF2A, KIF5A, KIF5B, KIF5C,
KLC1, KLC4, KNTC1, KPNB1, KRAS, KTN1, LANCL1, LAP3, LARS1, LAS1L, LASP1, LBR, LCP1, LDHA, LDHAL6A, LDHB, LGALS3, LGALS4, LLGL2, LMAN2, LPCAT1, LPCAT2, LRIG3, LRPPRC, LRRC47,
LRRC59, LRRC8C, LRRK2, LTN1, M6PR, MAGED2, MAP7, MAPK1, MAPK3, MAPK8, MARCKSL1, MARK1, MARK2, MARK3, MARK4, MARS1, MCM2, MCM3, MCM4, MCM6, MEOX1, MINPP1, MLF2, MMS19, MOGS,
MROH1, MSH2, MSH5, MSN, MTA2, MTCL2, MTHFD2, MVB12A, MX1, MYBBP1A, MYH11, MYH14, MYH9, MYL1, MYL12B, MYL6, MYL6B, MYO16, MYO18A, MYO1B, MYO1C, MYO1D, MYO1E, MYO1F, MYO6,
NAA15, NACA, NADSYN1, NAP1L1, NAT1, NCAPG, NCKAP1, NCKAP1L, NCLN, NCSTN, NDUFB4, NDUFS1, NEDD4, NEK9, NIBAN1, NIPSNAP1, NIPSNAP2, NLGN1, NLGN4X, NOMO1, NOMO2, NONO, NPM1, NRDC, NSDHL,
NSF, NTPCR, NUCLEOLIN, NUDT4, NUP107, NUP133, NUP160, OGDH, OGDHL, OLA1, OPLAH, OSBP, OTULINL, OXSR1, PABPC1, PABPC3, PABPC4, PAICS, PARD3, PARD6A, PARD6B, PARD6G, PCBP1, PCBP2, PCDH10,
PCDH17, PCDH18, PCDH19, PCDH8, PCDHA6, PCNA, PDCD10, PDCD6, PDCD6IP, PDHA1, PDHB, PDIA3, PDIA6, PDS5A, PDXK, PDZD8, PFKFB2, PFKL, PFKM, PFKP, PFN2, PGAM1, PGM3, PHB1, PHGDH,
PHLDB1, PIGS, PIP4K2C, PITPNB, PKM, PKN2, PLA2G4A, PLAA, PLCB3, PLCD3, PLEC, PLEK2, PLIN3, PLLP, PLOD1, PLS1, PLS3, PNMA1, PNMA2, POLD1, POTEE, PPA2, PPIA, PPIB, PPL,
PPP1CA, PPP1CB, PPP1CC, PPP2CB, PPP2R1A, PPP2R2A, PPP5C, PPT1, PRDX1, PRKACA, PRKACB, PRKAG1, PRKCA, PRKCD, PRKCI, PRKDC, PRMT1, PRMT5, PRPF40A, PRPF6, PRPS2, PRR4, PSMC3, PSMC4, PSMC5,
PSMC6, PSMD1, PSMD11, PSMD12, PSMD13, PSMD14, PSMD2, PSMD3, PSMD5, PSMD6, PSMD7, PTCD3, PTER, PTGES2, PTGS2, PTK2B, PTPN9, PYCR1, PYGB, QARS, RAB10, RAB11A, RAB11B, RAB15, RAB5B,
RAB5C, RAB6A, RAB7A, RABL6, RAC1, RAC2, RACK1, RALA, RALB, RAN, RANBP1, RARS1, RASSF8, RBBP4, RBM39, RCC2, RDX, REPS1, RFX6, RHEB, RIGI, RNF41, RNH1, RNPEP, RO60,
ROBO1, ROCK2, RPL10A, RPL11, RPL12, RPL13, RPL14, RPL19, RPL23, RPL23A, RPL24, RPL3, RPLP0, RPN1, RPN2, RPS11, RPS14, RPS15A, RPS16, RPS19, RPS2, RPS20, RPS23, RPS27, RPS3,
RPS3A, RPS4Y1, RPS5, RPS6KA1, RPS6KA2, RPS6KA3, RPS7, RPS8, RRAS, RRM1, RSU1, RYK, SAMHD1, SAR1A, SARNP, SART3, SCAMP3, SCCPDH, SCFD2, SCP2, SCTR, SCYL1, SDHA, SEC22B, SEC23A,
SEC23B, SEC31A, SEC63, SELENBP1, SENP3, SEPTIN11, SEPTIN2, SEPTIN7, SEPTIN9, SERBP1, SERPINB1, SERPINB6, SERPINB8, SERPINH1, SET, SETD3, SF3A1, SF3B2, SF3B3, SFXN1, SFXN3, SGPL1, SGTA, SH3BP1, SH3GL2,
SLC1A5, SLC25A1, SLC25A11, SLC25A12, SLC25A13, SLC25A22, SLC25A24, SLC25A3, SLC25A4, SLC25A5, SLC25A6, SLC3A2, SLC7A5, SLFN5, SMAP1, SMARCA4, SMARCB1, SMG1, SNAPIN, SNX1, SNX2, SNX5, SPTAN1, SPTBN1, SPTLC1,
SQOR, SRP14, SRP54, SRP68, SRP72, SRP9, SRPK1, SRPRA, SSR4, SSRP1, ST13P4, STARD10, STAT1, STAT3, STIP1, STRN3, STX3, STXBP2, STXBP5, SUMO2, SUN2, SUPT16H, SURF4, SYN1, SYN2,
SYNCRIP, TAGLN2, TALDO1, TARS1, TBC1D4, TCERG1, TECR, TERF1, TERF2, TFRC, THOC1, TIMM50, TKFC, TLN1, TMEM109, TMEM33, TMOD2, TMOD3, TMPO, TNPO1, TNPO2, TOR1AIP1, TP53, TP53I3, TPD52,
TPD52L2, TPM3, TPP1, TPT1, TRAP1, TRIM28, TRIP13, TSPAN8, TTC39B, TUBA1A, TUBAL3, TUBB1, TUBB3, TUBB4A, TUBB8, TUBG1, TUFM, UBA1, UBA7, UBC, UBD, UBE2N, UBE2O, UBE3C, UBQLN1,
UBQLN2, UBXN1, UCK2, UNC45A, UQCRC2, USO1, USP15, USP7, USP9X, VAC14, VARS1, VCP, VDAC2, VPS35, VPS4A, VPS51, VSNL1, VTA1, WASF1, WASF2, WASHC5, WDR11, WDR5, WDR77, WNK1,
WWOX, XPO1, XPO4, XPO5, XPO7, XPOT, XRCC4, XRCC5, XRCC6, YME1L1, YWHAE, YWHAG, YWHAH, YWHAZ, ZC3H15, ZMPSTE24, ZW10, ZWILCH

Link: http://www.ncbi.nlm.nih.gov/gene/23191
